Organism: Homo sapiens
Source: miEAA, GO Annotations indirect mature

microRNAs (267):
hsa-let-7b-5p, hsa-miR-1-3p, hsa-miR-100-5p, hsa-miR-106b-5p, hsa-miR-1236-3p, hsa-miR-1238-5p, hsa-miR-124-3p, hsa-miR-1247-3p, hsa-miR-1250-3p, hsa-miR-125b-2-3p, hsa-miR-127-5p, hsa-miR-129-5p, hsa-miR-1296-3p, hsa-miR-1297, hsa-miR-1305, hsa-miR-130b-5p, hsa-miR-136-5p, hsa-miR-137-3p, hsa-miR-140-3p, hsa-miR-140-5p, hsa-miR-142-3p, hsa-miR-1468-3p, hsa-miR-149-5p, hsa-miR-150-5p, hsa-miR-153-5p,
hsa-miR-154-3p, hsa-miR-155-5p, hsa-miR-17-5p, hsa-miR-181a-5p, hsa-miR-181b-5p, hsa-miR-181d-5p, hsa-miR-182-5p, hsa-miR-1827, hsa-miR-183-5p, hsa-miR-186-5p, hsa-miR-188-5p, hsa-miR-192-5p, hsa-miR-193b-3p, hsa-miR-194-5p, hsa-miR-197-3p, hsa-miR-19a-3p, hsa-miR-19b-3p, hsa-miR-200b-3p, hsa-miR-200c-3p, hsa-miR-205-5p, hsa-miR-20a-3p, hsa-miR-215-5p, hsa-miR-23b-3p, hsa-miR-25-3p, hsa-miR-25-5p,
hsa-miR-26a-5p, hsa-miR-26b-5p, hsa-miR-302f, hsa-miR-30a-3p, hsa-miR-30c-5p, hsa-miR-3117-3p, hsa-miR-3120-3p, hsa-miR-3121-5p, hsa-miR-3127-3p, hsa-miR-3145-3p, hsa-miR-3153, hsa-miR-3165, hsa-miR-3169, hsa-miR-3173-3p, hsa-miR-3182, hsa-miR-3185, hsa-miR-3189-5p, hsa-miR-32-5p, hsa-miR-320a-3p, hsa-miR-328-5p, hsa-miR-331-3p, hsa-miR-335-3p, hsa-miR-340-5p, hsa-miR-345-5p, hsa-miR-3616-5p,
hsa-miR-363-5p, hsa-miR-3664-3p, hsa-miR-3680-3p, hsa-miR-374a-5p, hsa-miR-375-3p, hsa-miR-378a-5p, hsa-miR-384, hsa-miR-3909, hsa-miR-3929, hsa-miR-411-5p, hsa-miR-4259, hsa-miR-4274, hsa-miR-429, hsa-miR-431-5p, hsa-miR-4325, hsa-miR-4327, hsa-miR-4425, hsa-miR-4428, hsa-miR-4433a-3p, hsa-miR-4433b-3p, hsa-miR-4447, hsa-miR-4457, hsa-miR-4465, hsa-miR-4472, hsa-miR-4478,
hsa-miR-4481, hsa-miR-4495, hsa-miR-450a-1-3p, hsa-miR-450b-5p, hsa-miR-452-5p, hsa-miR-4529-5p, hsa-miR-4635, hsa-miR-4649-3p, hsa-miR-4659a-3p, hsa-miR-4659b-3p, hsa-miR-4666b, hsa-miR-4668-5p, hsa-miR-4670-3p, hsa-miR-4676-3p, hsa-miR-4683, hsa-miR-4684-5p, hsa-miR-4686, hsa-miR-4691-5p, hsa-miR-4695-5p, hsa-miR-4704-3p, hsa-miR-4709-3p, hsa-miR-4711-3p, hsa-miR-4715-5p, hsa-miR-4716-5p, hsa-miR-4722-5p,
hsa-miR-4727-5p, hsa-miR-4745-5p, hsa-miR-4753-3p, hsa-miR-4758-3p, hsa-miR-4758-5p, hsa-miR-4759, hsa-miR-4768-3p, hsa-miR-4768-5p, hsa-miR-4769-3p, hsa-miR-4793-5p, hsa-miR-4799-5p, hsa-miR-484, hsa-miR-485-5p, hsa-miR-487a-3p, hsa-miR-495-3p, hsa-miR-497-3p, hsa-miR-498-5p, hsa-miR-499a-3p, hsa-miR-499b-3p, hsa-miR-501-5p, hsa-miR-5011-3p, hsa-miR-507, hsa-miR-510-5p, hsa-miR-511-5p, hsa-miR-512-5p,
hsa-miR-513a-5p, hsa-miR-513b-5p, hsa-miR-513c-5p, hsa-miR-515-5p, hsa-miR-5196-3p, hsa-miR-519e-5p, hsa-miR-520d-5p, hsa-miR-524-5p, hsa-miR-539-5p, hsa-miR-541-5p, hsa-miR-548a-5p, hsa-miR-548aa, hsa-miR-548ab, hsa-miR-548ac, hsa-miR-548ad-5p, hsa-miR-548ae-5p, hsa-miR-548aj-5p, hsa-miR-548ak, hsa-miR-548am-5p, hsa-miR-548ap-3p, hsa-miR-548ap-5p, hsa-miR-548aq-5p, hsa-miR-548ar-5p, hsa-miR-548as-5p, hsa-miR-548au-5p,
hsa-miR-548aw, hsa-miR-548ay-5p, hsa-miR-548az-5p, hsa-miR-548b-5p, hsa-miR-548bb-3p, hsa-miR-548bb-5p, hsa-miR-548c-5p, hsa-miR-548d-3p, hsa-miR-548d-5p, hsa-miR-548f-5p, hsa-miR-548g-5p, hsa-miR-548h-3p, hsa-miR-548h-5p, hsa-miR-548i, hsa-miR-548j-5p, hsa-miR-548n, hsa-miR-548o-5p, hsa-miR-548t-3p, hsa-miR-548t-5p, hsa-miR-548w, hsa-miR-548x-5p, hsa-miR-548y, hsa-miR-548z, hsa-miR-555, hsa-miR-557,
hsa-miR-5571-3p, hsa-miR-5571-5p, hsa-miR-559, hsa-miR-5688, hsa-miR-5690, hsa-miR-5696, hsa-miR-5699-5p, hsa-miR-573, hsa-miR-574-3p, hsa-miR-574-5p, hsa-miR-579-3p, hsa-miR-590-3p, hsa-miR-595, hsa-miR-6071, hsa-miR-615-3p, hsa-miR-629-3p, hsa-miR-6507-5p, hsa-miR-6515-3p, hsa-miR-664b-3p, hsa-miR-665, hsa-miR-6733-5p, hsa-miR-6739-5p, hsa-miR-6745, hsa-miR-6755-5p, hsa-miR-6756-3p,
hsa-miR-6780a-3p, hsa-miR-6792-3p, hsa-miR-6795-5p, hsa-miR-6809-3p, hsa-miR-6817-3p, hsa-miR-6817-5p, hsa-miR-6818-5p, hsa-miR-6828-3p, hsa-miR-6830-3p, hsa-miR-6832-5p, hsa-miR-6833-3p, hsa-miR-6835-5p, hsa-miR-6841-5p, hsa-miR-6852-3p, hsa-miR-6865-3p, hsa-miR-6866-3p, hsa-miR-6867-5p, hsa-miR-6873-3p, hsa-miR-6875-3p, hsa-miR-6884-5p, hsa-miR-6885-3p, hsa-miR-6885-5p, hsa-miR-6887-5p, hsa-miR-6888-5p, hsa-miR-6891-5p,
hsa-miR-7109-5p, hsa-miR-7110-3p, hsa-miR-7111-3p, hsa-miR-7158-5p, hsa-miR-7160-5p, hsa-miR-767-3p, hsa-miR-7703, hsa-miR-7975, hsa-miR-8080, hsa-miR-8083, hsa-miR-873-3p, hsa-miR-892c-3p, hsa-miR-9-5p, hsa-miR-92a-3p, hsa-miR-92b-3p, hsa-miR-93-5p, hsa-miR-942-5p

microRNA set: regulation of tubulin deacetylation (GO:0090043)
